Structure: EMS
Species: Caenorhabditis elegans
Database: WormBase anatomy annotations
Description: embryonic cell
Identifier: WBbt:0006876
Parent terms: is a somatic blastomere

Genes expressed here (33):
- nhr-2 (Nuclear hormone receptor family member nhr-2): WBPaper00002779
- apx-1 (Anterior pharynx in excess protein 1;Delta-like protein;EGF-like domain-containing protein): WBPaper00002479
- klp-16 (Kinesin motor domain-containing protein): WBPaper00003965
- med-2 (GATA-type domain-containing protein): WBPaper00028492
- pos-1 (RNA-binding protein pos-1): WBPaper00003382
- tres-1 (Treslin STD domain-containing protein): WBPaper00060777
- mex-1 (C3H1-type domain-containing protein): WBPaper00002661
- sld-2 (Ribosome biogenesis protein NOP53): WBPaper00060777
- par-2 (RING-type domain-containing protein): WBPaper00005115
- inx-3 (Innexin-3): WBPaper00005835
- gld-1 (Female germline-specific tumor suppressor gld-1): WBPaper00002610
- mes-3 (Polycomb protein mes-3): WBPaper00005019
- mex-3 (Growth-regulating factor;K Homology domain-containing protein): WBPaper00002572; WBPaper00002922
- skn-1 (BZIP domain-containing protein;Protein skinhead-1): WBPaper00001785
- pes-10 (Patterned expression site protein 10): WBPaper00002526
- wago-4 (Argonaute protein wago-4): WBPaper00054570
- cyb-3 (G2/mitotic-specific cyclin-B3): WBPaper00050960
- par-3 (PDZ domain-containing protein;Partitioning defective protein 3): WBPaper00005115
- spat-1 (Protein aurora borealis): WBPaper00037136
- med-1 (GATA-type domain-containing protein): WBPaper00004636; WBPaper00026965; WBPaper00028492
- scc-1 (Sister chromatid cohesion protein 1): WBPaper00005937
- sun-1 (Sun domain-containing protein 1): WBPaper00006526
- wrm-1 (Armadillo repeat-containing protein wrm-1): WBPaper00026736
- oma-1 (CCCH-type zinc finger protein oma-1): WBPaper00005930
- pal-1 (Homeobox protein pal-1): WBPaper00002573
- mrg-1 (Mortality factor related protein 1): WBPaper00028985
- spn-4 (RRM domain-containing protein): WBPaper00005822
- par-6 (Partitioning defective protein 6): WBPaper00005115; WBPaper00003385
- ftt-2 (14-3-3 domain-containing protein;14-3-3-like protein 2): WBPaper00002793
- ooc-5 (Torsin-like protein): WBPaper00005005
- unc-59 (Septin): WBPaper00058988
- plp-1 (Transcriptional activator plp-1): WBPaper00032400
- gpa-16 (Guanine nucleotide-binding protein alpha-16 subunit): WBPaper00005822; WBPaper00026807

Genes expressed here: enriched, WBPaper00041506 (41):
acl-2, C35D10.1, C42C1.8, cam-1, cbd-1, cec-1, clu-1, cpg-2, cup-5, der-2, eas-1, egg-1, egg-2, emc-1, F09E5.3, F14E5.2, F44E2.10, F54D5.2, F54E12.2, gly-9, K08F4.3, lbp-9, M01E11.1, mars-1, mdh-1,
mfsd-13.1, nra-2, pyc-1, pygl-1, pzf-1, R02F2.4, rab-5, rme-1, rskn-1, sacm-1L, spdl-1, syp-2, T24D1.3, T26C5.3, tol-1, W05H9.4
